# GABAergic neurons, Brain

Organism: Homo sapiens
Source: ScType database
Tissue: Brain

Expressed markers (6):
- GAD1 (glutamate decarboxylase 1)
- GAD2 (glutamate decarboxylase 2)
- GABBR2 (gamma-aminobutyric acid type B receptor subunit 2)
- SLC32A1 (solute carrier family 32 member 1)
- SLC6A1 (solute carrier family 6 member 1)
- GABBR1 (gamma-aminobutyric acid type B receptor subunit 1)
